mitochondrial tRNA modification
Arabidopsis thaliana, Gene Ontology annotations

The covalent alteration of one or more nucleotides within a mitochondrial tRNA molecule to produce a mitochondrial tRNA molecule with a sequence that differs from that coded genetically.

Identifier: GO:0070900
Parent terms: is a tRNA modification; is a mitochondrial tRNA processing; is a mitochondrial RNA modification
Child terms with annotated genes: mitochondrial tRNA wobble uridine modification (1); mitochondrial tRNA methylation (1)
Aspect: biological process
Evidence codes: IBA biological aspect of ancestor

Genes annotated directly (1):
- AT4G36390 (Methylthiotransferase): involved in, IBA

Further genes annotated to more specific terms (2):
AT2G13440, AT4G27340
